Gene list: Hyperlipoproteinemia type 1
Species: Homo sapiens
Database: Enrichr library Rare Diseases AutoRIF ARCHS4 Predictions
Set type: genes associated with a disease
Resource: https://amp.pharm.mssm.edu/geneshot/

Genes (200):
A1CF, AADAC, ABCB11, ABCB4, ABCC6, ABCG5, ABCG8, ACAA1, ACOT12, ACOX2, ACSM2A, ACSM2B, ACSM5, ADH1A, ADH1B, ADH1C, ADH4, ADH6, AFM, AGT, AGXT, AGXT2, AKR1C4, ALB, ALDH2,
ALDH4A1, AMBP, AMDHD1, ANG, ANGPTL3, AOX1, APCS, APOA5, APOC1, APOC2, APOC3, APOC4-APOC2, APOF, APOH, ARG1, ARHGEF10L, ASGR1, ASGR2, ASL, BAAT, BHMT, BHMT2, C1RL, C1S, C2,
C3, C3P1, C4A, C4B, C4BPA, C5, C6, C8A, C8B, C9, CES1, CFB, CFH, CFHR1, CFHR2, CFHR3, CFHR4, CFHR5, CFI, CIDEB, CPB2, CYP27A1, CYP2A6, CYP2C18, CYP2C8,
CYP2C9, CYP2D6, CYP2E1, CYP4A11, CYP4A22, CYP4F2, CYP8B1, DPYS, EHHADH, ENTPD5, EPHX1, F11, F12, F13B, F2, F5, F7, F9, FCGRT, FGA, FGB, FGG, FGL1, FMO3, FMO5,
FTCD, G6PC1, GBP7, GCKR, GJB1, GLYAT, GLYCTK, GNMT, GYS2, H6PD, HABP2, HAO1, HAO2, HGD, HGFAC, HNF4A, HP, HPD, HPN, HPR, HPX, HRG, HSD17B6, HYAL1, INHBC,
ITIH1, ITIH2, ITIH3, ITIH4, KNG1, LRG1, MAOB, MASP2, MAT1A, MBL2, MLXIPL, MST1, MST1P2, MTND4P20, NAT2, NR1H4, NR1I2, NUCB1, ORM1, ORM2, OTC, PAH, PC, PCK1, PCK2,
PGLYRP2, PLA2G12B, PLG, PLGLB2, PON1, POR, PROC, PRODH2, RBP4, RBP5, RGN, RP4-608O15.3, RP5-966M1.6, SAA4, SDS, SEC16B, SELENOP, SERPINA1, SERPINA11, SERPINA4, SERPINA7, SERPINC1, SERPIND1, SERPINF2, SERPING1,
SLC10A1, SLC22A1, SLC22A7, SLC25A47, SLC28A1, SLC2A2, SLC38A3, SLCO1B1, SLCO2B1, SULT2A1, TAT, TDO2, TF, TM4SF5, TMBIM1, TMEM176A, TMPRSS6, TMT1A, UGT1A3, UGT1A4, UGT2B10, UGT2B4, UGT2B7, UROC1, VTN
